clathrin binding
Macaca mulatta, Gene Ontology annotations

Binding to a clathrin heavy or light chain, the main components of the coat of coated vesicles and coated pits, and which also occurs in synaptic vesicles.

Identifier: GO:0030276
Parent terms: is a protein binding
Child terms with annotated genes: clathrin heavy chain binding (10); clathrin light chain binding (8)
Aspect: molecular function
Evidence codes: IBA biological aspect of ancestor; IEA electronic annotation

Genes annotated directly (2):
- CLBA1 (clathrin binding box of aftiphilin containing 1): enables, IBA; IEA
- CLINT1 (clathrin interactor 1): enables, IBA; IEA

Genes annotated directly: enables, IEA (15):
- AP1B1 (adaptor related protein complex 1 subunit beta 1)
- AP2B1 (adaptor related protein complex 2 subunit beta 1)
- AP4B1 (adaptor related protein complex 4 subunit beta 1)
- CD2AP (CD2 associated protein)
- HIP1 (huntingtin interacting protein 1)
- HIP1R (huntingtin interacting protein 1 related)
- LDLRAP1 (low density lipoprotein receptor adaptor protein 1)
- LOC703257
- LRRK2 (leucine rich repeat kinase 2)
- NCALD (neurocalcin delta)
- PICALM (phosphatidylinositol binding clathrin assembly protein)
- PIK3C2A (phosphatidylinositol-4-phosphate 3-kinase catalytic subunit type 2 alpha)
- SDHAF4 (succinate dehydrogenase complex assembly factor 4)
- SNAP91 (synaptosome associated protein 91)
- SYT6 (synaptotagmin 6)

Genes annotated directly: enables, IEA; IBA (4):
- TOM1L1 (target of myb1 like 1 membrane trafficking protein)
- TOM1L2 (target of myb1 like 2 membrane trafficking protein)
- TOM1 (target of myb1 membrane trafficking protein)
- AFTPH (aftiphilin)

Genes annotated directly: enables, IBA (6):
- EPN1 (epsin 1)
- ENTHD1 (ENTH domain containing 1)
- EPN3 (epsin 3)
- EPN2 (epsin 2)
- GAK (cyclin G associated kinase)
- DNAJC6 (DnaJ heat shock protein family (Hsp40) member C6)

Further genes annotated to more specific terms (12):
LRP1 C6H5orf47 LMBRD1 GPR107 CLTCL1 CEMIP CLTB CALY NSG2 CLTC NSG1 CLTA
